cyclic nucleotide transport
Bos taurus, Gene Ontology annotations

The directed movement of a cyclic nucleotide, any nucleotide in which phosphate group is in diester linkage to two positions on the sugar residue, into, out of or within a cell.

Identifier: GO:0070729
Parent terms: is a nucleotide transport
Child terms with annotated genes: cAMP transport (1); cGMP transport (1); cyclic-GMP-AMP transmembrane import across plasma membrane (6)
Aspect: biological process
Evidence codes: ISS sequence or structural similarity

Genes annotated directly (1):
- ABCC1 (ATP binding cassette subfamily C member 1): involved in, ISS

Further genes annotated to more specific terms (7):
ABCC5, LRRC8B, LRRC8C, LRRC8E, SHOC2, SLC19A1, SLC46A2
